gravitropism
Arabidopsis thaliana, Gene Ontology annotations

The orientation of plant parts under the stimulation of gravity.

Identifier: GO:0009630
Synonyms: geotropism
Parent terms: is a tropism; is a response to gravity
Child terms with annotated genes: positive gravitropism (42); negative gravitropism (22)
Aspect: biological process
Evidence codes: IBA biological aspect of ancestor; IEA electronic annotation; IGI genetic interaction; IMP mutant phenotype; TAS traceable author statement

Genes annotated directly (48):
- IAA7 (indole-3-acetic acid 7): acts upstream of or within, IMP PMID:2148800
- MEE3 (Homeodomain-like superfamily protein): acts upstream of or within, IMP PMID:18838801
- SGR5 (C2H2-like zinc finger protein): acts upstream of or within, IGI with IDD16, IDD14 PMID:24039602 | involved in, IBA
- ZIP4: acts upstream of or within, IMP PMID:19884248
- SCR (GRAS family transcription factor): acts upstream of or within, IMP PMID:10322541 | involved in, IBA
- AT2G36810 (ARM repeat superfamily protein): involved in, IMP PMID:24486761
- PIN4 (Auxin efflux carrier family protein): involved in, IMP; IBA
- VPS41 (vacuolar protein sorting 41): acts upstream of or within, IMP PMID:19884248
- 5PTASE13 (Endonuclease/exonuclease/phosphatase family protein): involved in, IMP PMID:19736566
- ABCB4 (ATP binding cassette subfamily B4): acts upstream of or within, IMP PMID:17557805
- GLR3.3 (glutamate receptor 3.3): acts upstream of or within, IMP PMID:20647506
- AT5G66815 (uncharacterized protein): involved in, IMP PMID:24179095
- IAA31 (indole-3-acetic acid inducible 31): acts upstream of or within, IMP PMID:18298415 | involved in, IBA; IEA
- PIN1 (Auxin efflux carrier family protein): acts upstream of or within, IMP PMID:16601150 | involved in, IBA
- IAA30 (indole-3-acetic acid inducible 30): acts upstream of or within, IMP PMID:18298415 | involved in, IBA; IEA
- AT5G14090 (regulator of nonsense transcript protein): involved in, IEA
- EHB1 (Calcium-dependent lipid-binding (CaLB domain) family protein): involved in, IMP PMID:21367967
- SGR9 (RING/U-box superfamily protein): acts upstream of or within, IMP PMID:21602290
- TSA1: involved in, IMP PMID:9839461
- PHYA (phytochrome A): acts upstream of or within, IMP PMID:15695459
- PIN7 (Auxin efflux carrier family protein): involved in, IBA
- NPH4 (Transcriptional factor B3 family protein / auxin-responsive factor AUX/IAA-like protein): acts upstream of or within, TAS PMID:15923351
- CYP705A22 (cytochrome P450, family 705, subfamily A, polypeptide 22): acts upstream of or within, IMP PMID:23284057
- AT4G32460 (choice-of-anchor C domain protein, putative (Protein of unknown function, DUF642)): acts upstream of or within negative effect, IMP PMID:30253266
- ZIFL1 (zinc induced facilitator-like 1): acts upstream of or within, IMP PMID:23524662
- PHYB (phytochrome B): acts upstream of or within, IMP PMID:15695459
- WAVH2 (Zinc finger (C3HC4-type RING finger) family protein): involved in, IMP PMID:22122664
- PIN3 (Auxin efflux carrier family protein): acts upstream of or within, TAS PMID:16141452 | involved in, IBA
- AT1G19115 (uncharacterized protein): acts upstream of or within, IMP PMID:28821594 | involved in, IEA
- EXO70A3 (exocyst subunit exo70 family protein A3): involved in, IMP
- WAVH1 (Zinc finger (C3HC4-type RING finger) family protein): involved in, IMP PMID:22122664
- SGR2 (shoot gravitropism 2 (SGR2)): acts upstream of or within, IMP PMID:11826297
- PLA2-BETA (phospholipase A2-beta): involved in, IMP PMID:12953106
- AT4G35987 (S-adenosyl-L-methionine-dependent methyltransferases superfamily protein): involved in, IMP PMID:24285794
- IAA20 (indole-3-acetic acid inducible 20): acts upstream of or within, IMP PMID:18298415 | involved in, IBA; IEA
- AT3G27025 (uncharacterized protein): involved in, IEA
- AT5G49665 (Zinc finger (C3HC4-type RING finger) family protein): involved in, IMP PMID:22122664
- TOR (target of rapamycin): involved in, IMP PMID:23524850
- PIN1AT (peptidylprolyl cis/trans isomerase, NIMA-interacting 1): acts upstream of or within, IMP PMID:26791759
- SGR4 (Vesicle transport v-SNARE family protein): acts upstream of or within, IMP PMID:11826297; IMP PMID:9210330
- EGY1 (Peptidase M50 family protein): acts upstream of or within, IMP PMID:15659096
- IDD14 (indeterminate(ID)-domain 14): acts upstream of or within, IGI with IDD16, SGR5 PMID:24039602
- AT1G72490 (uncharacterized protein): acts upstream of or within, IMP PMID:28821594 | involved in, IEA
- AT3G44610 (Protein kinase superfamily protein): acts upstream of or within, IMP PMID:29490064
- D6PK (D6 protein kinase): acts upstream of or within, IMP PMID:29490064
- AT3G48550 (SHOOT GRAVITROPISM-like protein): involved in, IBA
- AT1G17400 (uncharacterized protein): acts upstream of or within, IMP PMID:28821594 | involved in, IEA
- IDD16 (indeterminate(ID)-domain 16): acts upstream of or within, IGI with IDD14, SGR5 PMID:24039602

Shown not to apply (2):
- WAG1 (WAG 1): involved in, IMP PMID:16460509
- WAG2 (Protein kinase superfamily protein): involved in, IMP PMID:16460509

Further genes annotated to more specific terms (52):
- EB1B (end binding protein 1B)
- PIL5 (phytochrome interacting factor 3-like 5)
- AT3G26490 (Phototropic-responsive NPH3 family protein)
- ARG1 (Chaperone DnaJ-domain superfamily protein)
- AT1G67900 (Phototropic-responsive NPH3 family protein)
- RGF4 (root meristem growth factor-like protein)
- AT5G15725 (uncharacterized protein)
- RGF6 (root meristem growth factor)
- SNX1 (sorting nexin 1)
- SPK1 (guanyl-nucleotide exchange factors;GTPase binding;GTP binding protein)
- RHA1
- NPY4 (Phototropic-responsive NPH3 family protein)
- ABP1 (endoplasmic reticulum auxin binding protein 1)
- HY5 (Basic-leucine zipper (bZIP) transcription factor family protein)
- NPY2 (Phototropic-responsive NPH3 family protein)
- RAC3 (RAC-like 3)
- AT4G34080 (myosin-4 protein (DUF641))
- AUX1 (Transmembrane amino acid transporter family protein)
- TAR2 (tryptophan aminotransferase related 2)
- PIP5K2 (phosphatidylinositol-4-phosphate 5-kinase 2)
- GRV2 (DNAJ heat shock N-terminal domain-containing protein)
- RGF9 (root meristem growth factor)
- ENP (Phototropic-responsive NPH3 family protein)
- AT1G16510 (SAUR-like auxin-responsive protein family)
- UNE1 (intracellular protein transporter, putative (DUF641))
- AT3G60680 (DUF641 family protein (DUF641))
- EIR1 (Auxin efflux carrier family protein)
- VAM3 (Syntaxin/t-SNARE family protein)
- AT1G42430 (inactive purple acid phosphatase-like protein)
- AT2G16005 (MD-2-related lipid recognition domain-containing protein)
- NTMC2T4 (Calcium-dependent lipid-binding (CaLB domain) family protein)
- CYP705A5 (cytochrome P450, family 705, subfamily A, polypeptide 5)
- AT4G33320 (myosin-4 protein (DUF641))
- AT2G30380 (MYB family transcription factor)
- TAA1 (uncharacterized protein)
- GIL1 (glucose-6-phosphate isomerase, putative (DUF641))
- AT1G53380 (hypothetical protein (DUF641))
- AT5G47800 (Phototropic-responsive NPH3 family protein)
- AT4G36100 (Sec1/munc18-like (SM) proteins superfamily)
- UNE10 (basic helix-loop-helix (bHLH) DNA-binding superfamily protein)
- NPY5 (Phototropic-responsive NPH3 family protein)
- PID (Protein kinase superfamily protein)
- SHW1 (short hypocotyl in white light1)
- AT3G14870 (hypothetical protein (DUF641))
- CPI1 (cyclopropyl isomerase)
- AT2G17990 (polyamine-modulated factor 1-binding protein)
- PKS1 (phytochrome kinase substrate 1)
- GLP9 (germin-like protein 9)
- ABCB19 (ATP binding cassette subfamily B19)
- NPY3 (Phototropic-responsive NPH3 family protein)
- AT2G32130 (intracellular protein transporter, putative (DUF641))
- AT2G45260 (myosin-4 protein (DUF641))
